Organism: Mus musculus
Source: miEAA, TransmiR Transcription factors precursor

microRNAs (86):
- mmu-mir-1958
- mmu-mir-6913
- mmu-mir-6998
- mmu-mir-6971
- mmu-mir-30e
- mmu-mir-1945
- mmu-mir-6540
- mmu-mir-5123
- mmu-mir-6921
- mmu-mir-6939
- mmu-mir-3076
- mmu-mir-423
- mmu-mir-3535
- mmu-mir-6920
- mmu-mir-5620
- mmu-mir-7237
- mmu-mir-7666
- mmu-mir-6970
- mmu-mir-3066
- mmu-mir-98
- mmu-mir-7227
- mmu-mir-3084-2
- mmu-mir-25
- mmu-mir-30c-1
- mmu-mir-5113
- mmu-mir-6952
- mmu-mir-7065
- mmu-mir-1960
- mmu-mir-1964
- mmu-mir-3620
- mmu-mir-7006
- mmu-mir-6922
- mmu-mir-1938
- mmu-mir-706
- mmu-mir-3113
- mmu-mir-872
- mmu-mir-320
- mmu-mir-5133
- mmu-mir-6935
- mmu-mir-7052
- mmu-mir-3473d
- mmu-mir-719
- mmu-mir-3077
- mmu-mir-3572
- mmu-mir-7026
- mmu-mir-15b
- mmu-mir-7051
- mmu-mir-6926
- mmu-mir-146b
- mmu-mir-7069
- mmu-mir-7081
- mmu-mir-6946
- mmu-mir-6960
- mmu-mir-16-2
- mmu-mir-7674
- mmu-mir-101c
- mmu-mir-1942
- mmu-mir-93
- mmu-mir-7a-1
- mmu-mir-106b
- mmu-mir-6984
- mmu-mir-7024
- mmu-mir-199a-1
- mmu-mir-7665
- mmu-let-7g
- mmu-mir-128-1
- mmu-mir-7038
- mmu-mir-6949
- mmu-mir-7655
- mmu-mir-6923
- mmu-mir-709
- mmu-mir-6955
- mmu-mir-6933
- mmu-mir-7650
- mmu-mir-3569
- mmu-mir-3086
- mmu-let-7f-2
- mmu-mir-12196
- mmu-mir-26b
- mmu-mir-12188
- mmu-mir-6516
- mmu-mir-7036a
- mmu-mir-7082
- mmu-mir-6966
- mmu-mir-5615-1
- mmu-mir-3101

microRNA set: Erf
